Organism: Mus musculus
Source: Gene Ontology annotations
Aspect: molecular function
Evidence codes: IBA biological aspect of ancestor; IDA direct assay; IEA electronic annotation; ISO sequence orthology

Genes annotated directly (2):
- Fdps (farnesyl diphosphate synthetase): enables, IDA (part of zymosterol biosynthetic process) PMID:23180723; IDA (part of cholesterol biosynthetic process) PMID:23180723; IDA (part of geranylgeranyl diphosphate biosynthetic process) PMID:23180723; IDA (part of zymosterol biosynthetic process; occurs in cytosol) PMID:3189812; 5 more
- Ggps1 (geranylgeranyl diphosphate synthase 1): enables, IEA

GO term: dimethylallyltranstransferase activity
Catalysis of the reaction: dimethylallyl diphosphate + isopentenyl diphosphate = (2E)-geranyl diphosphate + diphosphate.
Identifier: GO:0004161
Synonyms: dimethylallyltransferase activity; geranyl diphosphate synthase activity
Parent terms: is a prenyl diphosphate synthase activity
